AREG (Homo sapiens): relations recorded in MSigDB transcription factor motif sets

AREG has its expression controlled by ATF1; ATF2; ATF3; CREB1; JUN.